Gene list: 19351846-SuppTable2
Species: Homo sapiens
Database: Harmonizome dataset GeneSigDB Published Gene Signatures
Study: PMID:19351846
Link: http://genesigdb.org/genesigdb/signaturedetail.jsp?signatureId=19351846-SuppTable2
Set type: PubMedID
Association: gene-PubMedID associations by PubMedID of publication reporting gene signature
Measurement: association by data aggregation

Genes (167):
ATP6V0E1, PER3, CYFIP2, GGA2, TTC3, CDC20, PMS2P9, MYCBP2, SDC4, PNISR, IL13RA1, RAB3B, GALNT7, TM4SF1, BORA, BABAM2, KIF20A, CDC7, KLK2, MAPK8IP1, PDE9A, CDC16, ATXN1, PINK1, GTSE1,
ZWINT, CCNA2, NCAPG, HMMR, CENPU, PTPN13, RRM2, RRM1, TPGS2, MID1, PTBP2, SIK3, CENPC, DMXL1, GLT8D1, ZNF45, PDIA5, KLC1, INSIG1, VEGFA, CENPA, HECA, FEN1, KLK3, MIR601,
BUB1B, MTHFD2, ACP3, B3GALT4, F2R, AMIGO2, BCAP29, PTCD1, MYRIP, MLLT3, ZNF175, PBK, LMAN1, PMAIP1, CITED2, STC2, TRIB1, HMGB2, RFC3, TNFRSF10B, TNFSF13, GABARAPL3, SLC7A6, NUSAP1, BIRC5,
LAMB2, NAV3, TMEM97, SHCBP1, OSR2, SS18, WNK1, NLGN1, TPX2, SOD2, USP3, CCNB1, CLUL1, PIERCE1, TSPAN31, TUBA1A, KIF4A, PDSS2, APPBP2, SOCS2, NREP, TSR1, NAMPT, GSAP, ASNS,
SUCO, ZWILCH, SPC25, OIP5, UAP1, PIK3R1, DEPDC1, PCLO, CATSPER2P1, SMARCA2, CDC6, PTPRR, SDC2, NDC80, PLK1, MYH10, HPS1, CDKN3, RBM4B, CDK1, NAP1L3, ATAD2, STK3, CENPF, CPT2,
TMEM8B, MTMR1, AURKB, TMPO, MALT1, TRMU, VPS13B, CDC25C, BUB1, PRC1, MCM5, GFPT1, UBE3B, EXOC3, DGKA, CHEK1, CENPM, ESPL1, ZNF292, RCAN2, SLC29A1, AURKA, PTBP1, TYMS, RAD51AP1,
EFNB2, PLCB4, SOS1, SI, CRADD, H2AX, CCNB2, TPBG, RACGAP1, KIF14, CCNE2, PDE10A, NEK2, BANK1, SMC4, CENPN, CTSV
